Disease: spermatogenic failure 74
Species: Rattus norvegicus
Database: Rat Genome Database disease ontology annotations
Description: A spermatogenic failure characterized by nonobstructive azoospermia due to complete meiotic arrest at the spermatocyte zygotene or pachytene stage that has material basis in homozygous mutation in the MSH5 gene on chromosome 6p21.33.
Identifier: DOID:0070573
Synonyms: SPGF74
Parent terms: is a autosomal recessive disease; is a spermatogenic failure
Evidence codes: ISO sequence orthology

Genes annotated directly (1):
- Msh5 (mutS homolog 5): ISO from OMIM
